microRNA set: DBNL
Species: Homo sapiens
Database: miEAA, miRTarBase mature

microRNAs (14):
hsa-miR-371b-5p, hsa-miR-193b-3p, hsa-miR-222-3p, hsa-miR-4455, hsa-miR-7-5p, hsa-miR-3187-3p, hsa-miR-26b-5p, hsa-miR-373-5p, hsa-miR-616-5p, hsa-miR-371a-5p, hsa-miR-124-3p, hsa-miR-372-5p, hsa-let-7b-5p, hsa-miR-3613-3p
